microRNA set: AGGAGCU
Species: Gallus gallus
Database: miEAA, miRBase Seed family mature

microRNAs (1):
gga-miR-1653
